Organism: Homo sapiens
Source: ChEA3 tissue library, muscle
Content: genes co-expressed with the factor in samples of this tissue

Co-expressed genes (300):
EVX1, SLC39A2, EVX2, ENTPD3, HTR1E, RSPO4, ADAMTS20, HOXD11, LRFN5, RSPO2, GFRA3, KCNQ2, GGT1, HOXA13, EFNA2, PRAC2, GPR20, CTAGE3P, MDK, ST6GALNAC3, HOXD9, IL2RB, FIGNL2, ATP7B, KDR,
CELSR3, TBX4, AKAP4, LIN28A, SST, PCDH17, AFAP1L2, SEZ6L, GALNT8, TLX1, SULT1C4, FLT1, ENTREP2, RP11-84C10.1, LIMD2, AC009014.3, SALL4, IGDCC3, PITX2, UNC5C, ABCA4, H2AJ, REN, SULT4A1, KIF26A,
DLGAP3, PRAC1, DRD2, ELOVL2, FREM1, MCHR1, HOXB8, LINGO1, CRB2, FGFR2, PMP22, MERTK, LIN28B, NUDT10, ARSI, TTLL6, SYT10, TEK, ELFN1, PDZD4, LY6G6D, TSHZ1, APCDD1, HOXD10, CNTFR,
IQGAP2, GULP1, GUCA1A, SLC22A2, URAD, FAM163B, PAX2, UNC5A, TIAM1, LCN9, FERD3L, TMEM88, ARID3A, SEZ6L2, IGLON5, NUAK2, PLPPR5, FSCN1, C2CD4C, HS3ST3B1, SELENOV, STRA6, MDFI, B4GALNT4, CDX2,
TMEM278, APBA2, KIF5C, SH3BP1, LTB, CPNE8, TLE3, DNMT3B, L1CAM, NRP2, CRHBP, NR0B1, TUBB2B, DLG4, PALM3, BAHCC1, HOXB13, DIO3, ATP12A, DAMA-236L13.19, TMEM63C, PELI1, RP11-736N17.11, SALL3, BAMBI,
RPL29P19, ARHGEF3, CYB5A, TMEFF1, RP11-393M18.5, WDR86, PRMT2IP, DLK2, TRIM71, MEIS3P2, CLIP2, SERPINB9, RBP3, RPP25, LRRC3, NDUFB4P11, NID2, LRP4, JAKMIP1, GNG13, RP11-3L10.3, FOXP4, PFN1P9, TBXT, DSC2,
CPXM1, CTD-2105E13.6, CYP2A13, NAT2, HMX1, HIC2, HMGA2, EGFLAM, SPINDOC, CYP26A1, SP6, SLC22A3, SLC37A1, DSG2, FBN3, NFKB2, RP11-500M10.1, IGFBP3, ALOX15, IGF2BP1, PABPC1L2B, FKBP10, COL26A1, SSC4D, KRT127P,
DPY19L3, MBNL3, PHF21B, LINGO2, EFNB1, TVP23C-CDRT4, CCDC33, EBPL, NPY, COL3A1, AC012512.1, AC243790.1, F2RL1, HNRNPA1, ISM2, CTBP2, CD83, CDH24, N4BP2, SLC16A9, PGGHG, LRRN2, GNG8, MCRIP2P1, TSPAN18,
LAMC3, DADB-110M10.7, XXBAC-BPG32J3.19, TBX3, NTRK2, HSP90B1, SMCO3, ATF3, RPRM, CBX2, RNASEH1P1, BATF3, ZDHHC22, RP11-350D17.3, MMP28, FOXA3, MEST, LPAR2, TENM4, SEPTIN6, E2F5, LRRC75B, LUM, TRAF4, BLMH,
AC009133.22, SLC7A3, PARD6G, BARX1, NLGN4X, CDC42EP5, INPP5F, GPR63, ARHGEF16, LYN, NECAB2, TTLL4, FAM171A1, EFNA3, DPPA2, ZIC3, TGFBR3, FGFBP3, MAGED4B, PCDH19, SRC, CRMP1, ETV3, DRD4, EBI3,
MICU3, SARM1, CHSY1, RAC3, CHST2, RP11-478H13.4, GAD1, NHLH2, LSM7, NYAP1, DKKL1, NRM, NPBWR2, COL5A1, NT5DC2, CNTNAP2, DMRTC1, TCF7L1, DLL3, BCRP3, SERP1, COLEC12, GRIN3B, TTLL8, GPR19,
TEX13B, SERPINH1, NDNF, H3-3B, EPO, ARFGAP1, NME4, C18orf54, KLF2P1, CARD11, HOXB9, EBF4, LEF1, ZNF469, EGFL6, MAD2L2, OGFRL1, ITM2C, PTBP1, TDO2, C1QTNF6, SPIN4, NPY1R, ARSL, CPNE2

Transcription factor: HOXD12 (homeobox D12)
